# SAP-1a

Organism: Homo sapiens
Source: Harmonizome dataset MotifMap Predicted Transcription Factor Targets
Set type: transcription factor
Association: target gene-transcription factor associations predicted using known transcription factor binding site motifs
Measurement: association by computational motif search

Genes (25):
- MLEC (malectin)
- MPZL2 (myelin protein zero like 2)
- TENT2 (terminal nucleotidyltransferase 2)
- EIF3G (eukaryotic translation initiation factor 3 subunit G)
- ELP5 (elongator acetyltransferase complex subunit 5)
- PPME1 (protein phosphatase methylesterase 1)
- ANTKMT (adenine nucleotide translocase lysine methyltransferase)
- CEP95 (centrosomal protein 95)
- CDK13 (cyclin dependent kinase 13)
- TACC2 (transforming acidic coiled-coil containing protein 2)
- ARID4A (AT-rich interaction domain 4A)
- PTK2B (protein tyrosine kinase 2 beta)
- ZBTB7B (zinc finger and BTB domain containing 7B)
- SEC24C (SEC24 homolog C, COPII component)
- WDR37 (WD repeat domain 37)
- RAB19 (RAB19, member RAS oncogene family)
- SEPTIN4 (septin 4)
- SARS2 (seryl-tRNA synthetase 2, mitochondrial)
- CDC45 (cell division cycle 45)
- TOMM40 (translocase of outer mitochondrial membrane 40)
- ALKBH3 (alkB homolog 3, alpha-ketoglutarate dependent dioxygenase)
- U2SURP (U2 snRNP associated SURP domain containing)
- TCF7 (transcription factor 7)
- LIN28A (lin-28 RNA binding posttranscriptional regulator A)
- MATN3 (matrilin 3)
